GATAD2B (GATA zinc finger domain containing 2B)
Homo sapiens, ChEA3 tissue library, fibroblast

Content: genes co-expressed with the factor in samples of this tissue

Co-expressed genes (300):
PRRC2C, KDM3B, EP300, KMT2A, RPRD2, NMNAT2, GAN, ATXN7, ARHGEF9, RFX7, CLASP1, WNK1, ARK2C, PPP1R9A, SCAF4, NFATC3, RP5-928E24.4, SHISA9, MRTFB, TJP1, HIVEP1, CREBBP, NOVA1, ETV3, WAC,
SETD5, NUP214, AFF2, GRIA4, EMCN, CRB1, AICDA, NOVA2, ANKRD17, NCOA6, FAM110D, ADAMTS18, JAKMIP2, RP11-329N22.2, ASXL2, ZSWIM5, MAS1, ATP8A2, TBR1, AKAP13, POGZ, STAR, NTNG2, PEAK1, KLF15,
SPEN, ASGR1, GDF7, NF1, RIPPLY3, ZNF688, IFNL3P1, KLRK1, RP11-638L3.4, PROSER3, PAX6, SRGAP2, BRAF, DCAKD, GSTO2, ADCYAP1R1, AC002429.5, SLITRK2, ERLIN2, CDR1, MIR9-1HG, YLPM1, UCN3, MAFA, AC092638.2,
PSD4, SYT12, ADRB1, BRD4, OR7E148P, SLC16A10, ATXN3, RBBP8P1, DLX3, PCYT1B, MSX1, KRTAP4-16, ZSWIM6, GAD2, FOXB1, CTD-2062F14.2, PATL1, RP1-296G17.3, CCDC170, PPIAL4G, IRF4, DNAJB5P1, PCDHGC4, CDK12, HS3ST4,
RP11-350E12.5, BPTF, EPB41L1, SHISA6, AFF1, HELZ, C4orf36, HUWE1, CICP27, EXOSC6, PHACTR4, RP11-252A24.2, HNF1B, MED13, AC008686.1, ITGB1P1, SACK1H, TRMT9B, AQR, SMG7, LMOD2, DLG2, MED14, KIAA1328, PCBD2,
ZNF609, ADPRHL1, SRRM2, AC004386.4, RND2, TLCD2, KB-1980E6.2, ANKHD1, FOXI2, CBL, PCLO, RND1, CSPG5, SMG1, DCP1A, SRCAP, SGPL1, KMT2D, MOBP, ALG14, PARD6B, RPS6P21, TMEM41A, ELK4, RASAL2,
ZNF285, SKIDA1, ARHGAP32, CXXC4, NDRG2, CTC-479C5.12, LDLRAD4, ANO5, TEX2, HMGB1P23, KMT2C, ALMS1, BOD1L1, GABRB2, RTEL1P1, UTRN, LILRA5, NUTM2G, VWA5B2, TNRC6B, KIF21A, AC004019.10, DYNC2I1, KDM6B, ASH1L,
RBM33, FAR2P1, VPS53, TCEANC, TAOK1, C6orf132, OR8B5P, RP11-628J14.1, ARID1A, GDF11, SRSF4, DGAT2, TNIP3, UBR4, ERBB4, GFRA3, AFMID, DOK2, RP11-603J24.9, PXYLP1, NFAT5, CCDC6, OPRK1, PEAK3, ANKRD34A,
TSPAN32, PLAGL2, RP11-959F10.5, POU2F1, SCLY, PROCA1, GCM1, TRIM33, SNX27, ABI2, LMO3, ALOX12P2, CARMIL1, WBP11P1, ERC1, PAX2, RPL6P21, RP5-964H19.2, AC115115.4, CCNK, RPL23AP22, RUNX2, GSK3B, ICA1, RP11-51E20.1,
CST8, ICOS, RAB3C, MEP1AP4, RP11-558F24.2, OR4K5, CBX1P5, CENPUP2, MPO, IGKV3OR22-2, AC110754.3, GOLGA2P6, DUTP4, AKR1C8, SLC29A4P1, SLC25A5P9, SIN3A, STAC2, RP1-131F15.2, DICER1, IRGC, HDC, ABHD17AP6, PGLYRP2, PHB1P2,
NPIPB4, BOD1L2, AF165138.7, KLF8P1, RPS6KA6, NPFFR1, EPO, HIVEP2, DMRTB1, NAV1, AFF4, HECTD4, MGA, EIF4G3, LGI1, CNOT1, POM121L9P, RP11-527L4.9, FANCD2, RP11-350G24.2, FCGR3B, HS3ST3B1, UBAP2L, KYNUP3, ONECUT2,
DNHD1, MTRNR2L1, N4BP1, CELF5, PALS2, SLC2A3P1, ABC7-42418200C9.1, RNF150, SFTPC, SPRR2E, SLC25A48, ERAP2, CXCL1, NSD1, RREB1, GABRA3, ZNF705D, DDX18, PRR9, PGAM1P11, NUCLEOLIN, SBK3, EIF4EBP2, LMX1A, AC140725.8
